Organism: Homo sapiens
Source: TISSUES (Jensen lab), knowledge channel; confidence from 1 to 5
Aspect: BrendaTissueOBO

Genes annotated directly: confidence 4, UniProtKB-RC (31):
ARHGEF28, ATP13A1, AUNIP, CCDC134, CCNO, CPT1C, CTC1, DISP1, DNAJB12, FADS1, FAM222B, FARS2, GALNT11, GALNT6, GRHL3, GRTP1, HAUS4, HERPUD2, KIF22, LMF1, MTMR14, NOX5, RBM25, RHBDF2, RHCG,
TMEM53, TOR3A, TSEN34, YIPF5, ZNF335, ZNF385D

Term: renal epithelium
Identifier: BTO:0000059
Parent terms: is a epithelium; part of kidney
